Organism: Homo sapiens
Source: Harmonizome dataset KEA Substrates of Kinases
Set type: kinase
Association: substrate-kinase associations from low-throughput or high-throughput phosphoproteomics data
Measurement: association by data aggregation

Genes (4):
MAP3K8, MOS, TWF1, PRKCB

Set: BMPR2
bone morphogenetic protein receptor, type II (serine/threonine kinase). This gene encodes a member of the bone morphogenetic protein (BMP) receptor family of transmembrane serine/threonine kinases. The ligands of this receptor are BMPs, which are members of the TGF-beta superfamily. BMPs are involved in endochondral bone formation and embryogenesis. These proteins transduce their signals through the formation of heteromeric complexes of two different types of serine (threonine) kinase receptors: type I receptors of about 50-55 kD and type II receptors of about 70-80 kD. Type II receptors bind ligands in the absence of type I receptors, but they require their respective type I receptors for signaling, whereas type I receptors require their respective type II receptors for ligand binding. Mutations in this gene have been associated with primary pulmonary hypertension, both familial and fenfluramine-associated, and with pulmonary venoocclusive disease. [provided by RefSeq, Jul 2008] (NCBI Entrez Gene Database, 659)
Link: http://www.ncbi.nlm.nih.gov/gene/659
